Chemokine CCL2
Homo sapiens, Enrichr library PhenGenI Association 2021

Set type: genes mapped to variants associated with a trait
Resource: https://www.ncbi.nlm.nih.gov/gap/phegeni

Genes (38):
- MPTX1 (mucosal pentraxin 1 (pseudogene))
- ETS1 (ETS proto-oncogene 1, transcription factor)
- OR10J4 (olfactory receptor family 10 subfamily J member 4 (gene/pseudogene))
- DSTYK (dual serine/threonine and tyrosine protein kinase)
- CCR3 (C-C motif chemokine receptor 3)
- CLEC16A (C-type lectin domain containing 16A)
- CARD9 (caspase recruitment domain family member 9)
- HDAC7 (histone deacetylase 7)
- RTN4R (reticulon 4 receptor)
- RASGEF1A (RasGEF domain family member 1A)
- ADCY5 (adenylate cyclase 5)
- CDH4 (cadherin 4)
- SLC4A1 (solute carrier family 4 member 1 (Diego blood group))
- OR10J1 (olfactory receptor family 10 subfamily J member 1)
- SPNS2 (SPNS lysolipid transporter 2, sphingosine-1-phosphate)
- OR10J5 (olfactory receptor family 10 subfamily J member 5)
- SPNS3 (SPNS lysolipid transporter 3, sphingosine-1-phosphate (putative))
- DLG2 (discs large MAGUK scaffold protein 2)
- FAM218A (family with sequence similarity 218 member A)
- PARD6A (par-6 family cell polarity regulator alpha)
- HSP90AA5P (heat shock protein 90 alpha family class A member 5, pseudogene)
- ACKR1 (atypical chemokine receptor 1 (Duffy blood group))
- ASIC2 (acid sensing ion channel subunit 2)
- EFNA1 (ephrin A1)
- ACD (ACD shelterin complex subunit and telomerase recruitment factor)
- WHRN (whirlin)
- TRIM61 (tripartite motif containing 61)
- KBTBD11 (kelch repeat and BTB domain containing 11)
- FCER1A (Fc epsilon receptor Ia)
- BRI3 (brain protein I3)
- MXD3 (MAX dimerization protein 3)
- RADIL (Rap associating with DIL domain)
- ACKR2 (atypical chemokine receptor 2)
- GREB1 (growth regulating estrogen receptor binding 1)
- BAIAP2L1 (BAR/IMD domain containing adaptor protein 2 like 1)
- EIF2B5 (eukaryotic translation initiation factor 2B subunit epsilon)
- CADM3 (cell adhesion molecule 3)
- FCSK (fucose kinase)
